GO term: dihydroorotase activity
Species: Candidozyma auris
Database: Gene Ontology annotations
Description: Catalysis of the reaction: (S)-dihydroorotate + H2O = N-carbamoyl-L-aspartate + H+.
Identifier: GO:0004151
Parent terms: is a hydrolase activity, acting on carbon-nitrogen (but not peptide) bonds, in cyclic amides
Aspect: molecular function
Evidence codes: IEA electronic annotation

Genes annotated directly (1):
- CJI97_002941: enables, IEA
